PLK2 (polo like kinase 2)
Homo sapiens, KEA3, Cheng.KSIN library

Content: kinase-substrate interactions compiled by Cheng and colleagues

Substrates (6):
- YWHAE (tyrosine 3-monooxygenase/tryptophan 5-monooxygenase activation protein epsilon)
- CPAP (centrosome assembly and centriole elongation protein)
- CALU (calumenin)
- SNCA (synuclein alpha)
- FBXW7 (F-box and WD repeat domain containing 7)
- SNCB (synuclein beta)
